Organism: Homo sapiens
Source: GenCC gene-disease validity submissions

Genes (19):
- A2ML1 (alpha-2-macroglobulin like 1): limited (autosomal dominant, Genomics England PanelApp) PMID:24939586 PMID:25862627; limited (autosomal dominant, PanelApp Australia) PMID:24939586 PMID:25862627
- BRAF (B-Raf proto-oncogene, serine/threonine kinase): moderate (autosomal dominant, ClinGen) PMID:17603482 PMID:18456719; supportive (autosomal dominant, Orphanet) PMID:19206169
- CBL (Cbl proto-oncogene): supportive (autosomal dominant, Orphanet) PMID:25952305
- ERF (ETS2 repressor factor): strong (autosomal dominant, PanelApp Australia) PMID:23354439 PMID:26097063
- KRAS (KRas proto-oncogene, GTPase): definitive (autosomal dominant, ClinGen) PMID:16474405 PMID:16773572; supportive (autosomal dominant, Orphanet) PMID:16773572
- LZTR1 (leucine zipper like post translational regulator 1): definitive (autosomal recessive, ClinGen) PMID:29469822 PMID:29959388; definitive (autosomal dominant, ClinGen) PMID:25049390 PMID:25795793; supportive (autosomal dominant, Orphanet) PMID:25795793
- MAP2K1 (mitogen-activated protein kinase kinase 1): limited (autosomal dominant, ClinGen) PMID:17704260 PMID:23321623
- MAP2K2 (mitogen-activated protein kinase kinase 2): limited (autosomal dominant, ClinGen) PMID:23875798 PMID:24311457
- MRAS (muscle RAS oncogene homolog): moderate (autosomal dominant, ClinGen) PMID:23875798 PMID:28289718; supportive (autosomal dominant, Orphanet) PMID:28289718
- NRAS (NRAS proto-oncogene, GTPase): definitive (autosomal dominant, ClinGen) PMID:19966803 PMID:21263000; supportive (autosomal dominant, Orphanet) PMID:19966803
- PTPN11 (protein tyrosine phosphatase non-receptor type 11): definitive (autosomal dominant, ClinGen) PMID:11704759 PMID:12529711; supportive (autosomal dominant, Orphanet) PMID:19760651
- RAF1 (Raf-1 proto-oncogene, serine/threonine kinase): definitive (autosomal dominant, ClinGen) PMID:17603482 PMID:17603483; supportive (autosomal dominant, Orphanet) PMID:17603483
- RASA2 (RAS p21 protein activator 2): limited (autosomal dominant, ClinGen) PMID:25049390; supportive (autosomal dominant, Orphanet) PMID:25049390; moderate (autosomal dominant, PanelApp Australia) PMID:25049390 PMID:30311384
- RIT1 (Ras like without CAAX 1): definitive (autosomal dominant, ClinGen) PMID:23791108 PMID:23875798; supportive (autosomal dominant, Orphanet) PMID:23791108
- RRAS (RAS related): limited (autosomal dominant, ClinGen) PMID:23875798 PMID:24705357; moderate (autosomal dominant, Genomics England PanelApp) PMID:24705357; moderate (autosomal dominant, PanelApp Australia) PMID:24705357 PMID:32815881
- RRAS2 (RAS related 2): definitive (autosomal dominant, ClinGen) PMID:31130282 PMID:31130285; supportive (autosomal dominant, Orphanet) PMID:31130285
- SOS1 (SOS Ras/Rac guanine nucleotide exchange factor 1): definitive (autosomal dominant, ClinGen) PMID:17143282 PMID:17143285; supportive (autosomal dominant, Orphanet) PMID:17143285
- SOS2 (SOS Ras/Rho guanine nucleotide exchange factor 2): definitive (autosomal dominant, ClinGen) PMID:10938118 PMID:23875798; supportive (autosomal dominant, Orphanet) PMID:25795793
- SPRED2 (sprouty related EVH1 domain containing 2): supportive (autosomal dominant, Orphanet) PMID:34626534

Shown not to apply (3):
- SHOC2 (SHOC2 leucine rich repeat scaffold protein): disputed evidence (autosomal dominant, ClinGen) PMID:20882035 PMID:22528146
- A2ML1 : disputed evidence (autosomal dominant, ClinGen) PMID:24939586 PMID:25862627
- RASA1 (RAS p21 protein activator 1): disputed evidence (autosomal dominant, ClinGen) PMID:26969842

Disease: Noonan syndrome
Identifier: MONDO:0018997
